Myofibroblastic cancer‐associated fibroblast (myCAF), Bladder, Bladder Cancer
Homo sapiens, CellMarker 2.0

Papers: Single-cell RNA sequencing highlights the role of inflammatory cancer-associated fibroblasts in bladder urothelial carcinoma. Nature communications 2020 (PMID 33033240)
Tissue: Bladder
Condition: Bladder Cancer

Marker genes (1):
- RGS5 (regulator of G protein signaling 5): experiment (PMID 33033240)
